late endosome
Canis lupus familiaris, Gene Ontology annotations

A prelysosomal endocytic organelle differentiated from early endosomes by lower lumenal pH and different protein composition. Late endosomes are more spherical than early endosomes and are mostly juxtanuclear, being concentrated near the microtubule organizing center.

Identifier: GO:0005770
Synonyms: prevacuolar compartment
Parent terms: is a endosome
Child terms with annotated genes: multivesicular body (37); late endosome membrane (126); Mon1-Ccz1 complex (4)
Aspect: cellular component
Evidence codes: EXP inferred from experiment; IBA biological aspect of ancestor; IEA electronic annotation; ISS sequence or structural similarity

Genes annotated directly (10):
- CHMP2B (charged multivesicular body protein 2B): colocalizes with, IEA
- CLEC16A (C-type lectin domain containing 16A): colocalizes with, IBA | located in, IEA
- CLN3 (CLN3 lysosomal/endosomal transmembrane protein, battenin): is active in, IBA | located in, IEA; ISS
- MFSD12 (major facilitator superfamily domain containing 12): part of, IEA
- NSG1 (neuronal vesicle trafficking associated 1): is active in, IBA
- NSG2 (neuronal vesicle trafficking associated 2): is active in, IBA
- RAB22A (RAB22A, member RAS oncogene family): is active in, IBA | located in, EXP PMID:8126105; IEA
- RAB7A (RAB7A, member RAS oncogene family): is active in, IBA | located in, ISS; IEA
- RAB9A (RAB9A, member RAS oncogene family): is active in, IBA | located in, ISS; IEA
- STX8 (syntaxin 8): is active in, IEA | located in, IEA

Genes annotated directly: is active in, IBA | located in, IEA (18):
- ABCA5 (ATP binding cassette subfamily A member 5)
- ANKRD13A (ankyrin repeat domain 13A)
- ANKRD13B (ankyrin repeat domain 13B)
- ANKRD27 (ankyrin repeat domain 27)
- AP5S1 (adaptor related protein complex 5 subunit sigma 1)
- CST7 (cystatin F)
- FYCO1 (FYVE and coiled-coil domain autophagy adaptor 1)
- MVB12B (multivesicular body subunit 12B)
- PIK3R4 (phosphoinositide-3-kinase regulatory subunit 4)
- RAB32 (RAB32, member RAS oncogene family)
- RNF128 (ring finger protein 128)
- SIGLEC1 (sialic acid binding Ig like lectin 1)
- SNX14 (sorting nexin 14)
- SNX16 (sorting nexin 16)
- TMEM192 (transmembrane protein 192)
- TTPA (alpha tocopherol transfer protein)
- VPS35 (VPS35 retromer complex component)
- VPS8 (VPS8 subunit of CORVET complex)

Genes annotated directly: located in, IEA (87):
- PSAP (prosaposin)
- DENND10 (DENN domain containing 10)
- SNX32 (sorting nexin 32)
- A0A8I3N2E1
- LDLR (low density lipoprotein receptor)
- SPPL2A (signal peptide peptidase like 2A)
- SPG11 (SPG11 vesicle trafficking associated, spatacsin)
- VPS36 (vacuolar protein sorting 36 homolog)
- SDF4 (stromal cell derived factor 4)
- TMEM59 (transmembrane protein 59)
- RAB7B (RAB7B, member RAS oncogene family)
- VPS16 (VPS16 core subunit of CORVET and HOPS complexes)
- STARD3 (StAR related lipid transfer domain containing 3)
- TSG101 (tumor susceptibility 101)
- MAP2K1 (mitogen-activated protein kinase kinase 1)
- RAB38 (RAB38, member RAS oncogene family)
- CHMP3 (charged multivesicular body protein 3)
- WDR48 (WD repeat domain 48)
- VPS33A (VPS33A core subunit of CORVET and HOPS complexes)
- APOA5 (apolipoprotein A5)
- EXOC8 (exocyst complex component 8)
- IFNAR1 (interferon alpha and beta receptor subunit 1)
- OSBPL1A (oxysterol binding protein like 1A)
- PXK (PX domain containing serine/threonine kinase like)
- SLA2 (Src like adaptor 2)
- CHID1 (chitinase domain containing 1)
- TICAM2 (toll like receptor adaptor molecule 2)
- UVRAG (UV radiation resistance associated)
- ZFYVE26 (zinc finger FYVE-type containing 26)
- HTT (huntingtin)
- KCNQ1 (potassium voltage-gated channel subfamily Q member 1)
- RMC1 (regulator of MON1-CCZ1)
- MICALL1 (MICAL like 1)
- DDIT3 (DNA damage inducible transcript 3)
- VAMP5 (vesicle associated membrane protein 5)
- UNC13D (unc-13 homolog D)
- RILP (Rab interacting lysosomal protein)
- ASTN2 (astrotactin 2)
- SLC9A6 (solute carrier family 9 member A6)
- BLTP3A (bridge-like lipid transfer protein family member 3A)
- CD74 (CD74 molecule)
- SLC38A9 (solute carrier family 38 member 9)
- VPS26B (VPS26, retromer complex component B)
- MCOLN1 (mucolipin TRP cation channel 1)
- INSR (insulin receptor)
- ATP7A (ATPase copper transporting alpha)
- RAB27B (RAB27B, member RAS oncogene family)
- ATP13A2 (ATPase cation transporting 13A2)
- VPS13C (vacuolar protein sorting 13 homolog C)
- SLC11A1 (solute carrier family 11 member 1)
- RAB29 (RAB29, member RAS oncogene family)
- ANKRD13D (ankyrin repeat domain 13D)
- LGMN (legumain)
- BST2 (bone marrow stromal cell antigen 2)
- IGF2R (insulin like growth factor 2 receptor)
- F2R (coagulation factor II thrombin receptor)
- VPS4A (vacuolar protein sorting 4 homolog A)
- MAGI2 (membrane associated guanylate kinase, WW and PDZ domain containing 2)
- ELAPOR1 (endosome-lysosome associated apoptosis and autophagy regulator 1)
- MTM1 (myotubularin 1)
- MON1B (MON1 homolog B, secretory trafficking associated)
- SLC31A1 (solute carrier family 31 member 1)
- VPS41 (VPS41 subunit of HOPS complex)
- CTSS (cathepsin S)
- ECPAS (Ecm29 proteasome adaptor and scaffold)
- NTRK1 (neurotrophic receptor tyrosine kinase 1)
- CLTCL1 (clathrin heavy chain like 1)
- RUBCN (rubicon autophagy regulator)
- RAB9B (RAB9B, member RAS oncogene family)
- VIPAS39 (VPS33B interacting protein, apical-basolateral polarity regulator, spe-39 homolog)
- NBR1 (NBR1 autophagy cargo receptor)
- RASEF (RAS and EF-hand domain containing)
- AP5M1 (adaptor related protein complex 5 subunit mu 1)
- SLC30A3 (solute carrier family 30 member 3)
- TMEM230 (transmembrane protein 230)
- SQSTM1 (sequestosome 1)
- LAMP1 (lysosomal associated membrane protein 1)
- CD63 (CD63 molecule)
- DYSF (dysferlin)
- MAP2K2 (mitogen-activated protein kinase kinase 2)
- BACE1 (beta-secretase 1)
- SMO (smoothened, frizzled class receptor)
- LAMP5 (lysosomal associated membrane protein family member 5)
- ATP7B (ATPase copper transporting beta)
- TCIRG1 (T cell immune regulator 1, ATPase H+ transporting V0 subunit a3)
- RHOB (ras homolog family member B)
- KCMF1 (potassium channel modulatory factor 1)

Genes annotated directly: is active in, IEA (6):
- AXIN1 (axin 1)
- CD2AP (CD2 associated protein)
- PRKAA1 (protein kinase AMP-activated catalytic subunit alpha 1)
- PRKAA2 (protein kinase AMP-activated catalytic subunit alpha 2)
- STK11 (serine/threonine kinase 11)
- TMEM163 (transmembrane protein 163)

Genes annotated directly: located in, ISS; IEA (4):
CXCR4, RAPGEF2, GRIN2B, RAB27A

Further genes annotated to more specific terms (114):
A0A8I3P4A1, A0A8I3P6S7, A0A8I3PB96, A0A8I3PTF6, A0A8I3Q620, A0A8I3QCF9, A0A8I3QZI7, A0A8I3RXC8, ABCB6, ABHD6, APOE, ARAP1, ARL8A, ARL8B, ATG9A, ATP10B, ATP13A3, ATP13A4, ATP13A5, B2M, CCZ1, CD68, CD79A, CDIP1, CHMP1A,
CHMP2A, CHMP4A, CHMP4B, CHMP4C, CHMP5, CHMP7, CLCN3, CLCN6, CYB561A3, DLA-DQA1, DLA-DRB1, EGFR, GOSR2, GPR65, HLA-DMA, HLA-DMB, HLA-DOA, HLA-DQB2, KCNK6, LAMP2, LAMP3, LAMTOR1, LAMTOR2, LAMTOR3, LAPTM4A,
LAPTM4B, LITAF, LITAFD, LOC119866770, LOC119868926, LOC610540, LRAT, LRRK2, MAPKAP1, MBL1, MITD1, MON1A, MREG, MVB12A, MYOF, NEDD4L, NOTCH1, NPC1, OSBPL11, PIKFYVE, PIP4P1, PIP4P2, PLD1, PLD3, PLEKHM1,
PMEL, PRKAR1A, PRKAR1B, RAB11A, RAB39A, RNF13, SFTPB, SFTPD, SLC11A2, SLC1A1, SLC29A3, SLC30A4, SLC31A2, SLC39A14, SLC9A8, SORL1, STARD3NL, STOML1, STX11, TMEM106B, TPCN2, TSPAN15, VAMP7, VAMP8, VOPP1,
VPS11, VPS18, VPS33B, VPS37A, VPS37B, VPS37C, VPS37D, VPS4B, VTA1, VTI1A, VTI1B, WDR81, WDR91, ZP2
